facial nerve structural organization
Bos taurus, Gene Ontology annotations

The process that contributes to the act of creating the structural organization of the facial nerve. This process pertains to the physical shaping of a rudimentary structure. This sensory and motor nerve supplies the muscles of facial expression and the expression and taste at the anterior two-thirds of the tongue. The principal branches are the superficial ophthalmic, buccal, palatine and hyomandibular. The main trunk synapses within pterygopalatine ganglion in the parotid gland and this ganglion then gives of nerve branches which supply the lacrimal gland and the mucous secreting glands of the nasal and oral cavities.

Identifier: GO:0021612
Synonyms: facial nerve structural organisation
Parent terms: is a cranial nerve structural organization; part of facial nerve morphogenesis
Aspect: biological process
Evidence codes: IEA electronic annotation

Genes annotated directly: involved in, IEA (4):
EGR2, NRP2, PLXNA3, PLXNA4
